GO term: N-terminal protein amino acid acetylation
Species: Xenopus laevis
Database: Gene Ontology annotations
Description: The acetylation of the N-terminal amino acid of proteins.
Identifier: GO:0006474
Parent terms: is a protein acetylation; is a N-terminal protein amino acid modification; is a protein maturation
Child terms with annotated genes: N-terminal peptidyl-aspartic acid acetylation (1); N-terminal peptidyl-glutamine acetylation (1); N-terminal peptidyl-glutamic acid acetylation (1)
Aspect: biological process
Evidence codes: ISS sequence or structural similarity

Genes annotated directly (2):
- naa20.S (N(alpha)-acetyltransferase 20, NatB catalytic subunit S homeolog): acts upstream of or within, ISS
- naa50.S (N(alpha)-acetyltransferase 50, NatE catalytic subunit S homeolog): acts upstream of or within, ISS
